manganese ion transmembrane transporter activity
Bos taurus, Gene Ontology annotations

Enables the transfer of manganese (Mn) ions from one side of a membrane to the other.

Identifier: GO:0005384
Parent terms: is a transition metal ion transmembrane transporter activity
Child terms with annotated genes: P-type manganese transporter activity (1); calcium:manganese antiporter activity (1)
Aspect: molecular function
Evidence codes: IBA biological aspect of ancestor; IEA electronic annotation; ISS sequence or structural similarity

Genes annotated directly (7):
- LOC112441543 (natural resistance-associated macrophage protein 2-like): enables, IBA
- SLC11A1 (solute carrier family 11 member 1): enables, IEA; ISS; IBA
- SLC11A2 (solute carrier family 11 member 2): enables, IBA
- SLC30A10 (solute carrier family 30 member 10): enables, IEA
- SLC39A14 (solute carrier family 39 member 14): enables, ISS
- TMEM165 (transmembrane protein 165): enables, IBA
- TRPM2 (transient receptor potential cation channel subfamily M member 2): enables, IEA

Further genes annotated to more specific terms (1):
ATP2C1
